GLI3 (Homo sapiens): relations recorded in curated interaction databases

GLI3 interacts with ANKHD1 (IntAct/BioGRID) [PMID 35140242]; ANKRD17 (IntAct/BioGRID) [PMID 35140242]; AR (BioGRID) [PMID 29429990]; ARL10 (BioGRID) [PMID 35844135]; BCOR (IntAct/BioGRID) [PMID 35140242]; BRD1 (BioGRID) [PMID 31753913]; BTRC (BioGRID) [PMID 16371461, 16705181, 29429990]; CELA1 (IntAct/BioGRID) [PMID 28514442, 33961781]; CEP44 (IntAct/BioGRID) [PMID 27173435]; CEP85 (IntAct/BioGRID) [PMID 35140242]; CNOT1 (IntAct/BioGRID) [PMID 35140242]; CNOT3 (IntAct/BioGRID) [PMID 35140242]; CREBBP (BioGRID/HPRD) [PMID 10075717, 17000779, 32238831]; CSNK1A1 (BioGRID) [PMID 16371461]; CSNK2A2 (BioGRID) [PMID 35271311]; CUL3 (BioGRID) [PMID 35563538]; DYNLL1 (BioGRID) [PMID 14760703]; EGLN3 (IntAct/BioGRID) [PMID 26972000]; EIF4ENIF1 (IntAct/BioGRID) [PMID 35140242]; FBXW11 (BioGRID) [PMID 25515538]; GLI2 (IntAct/BioGRID) [PMID 35140242]; GSK3A (BioGRID) [PMID 16371461]; HDAC1 (BioGRID) [PMID 12435627]; HDAC6 (BioGRID) [PMID 33895473]; HSPD1 (IntAct/BioGRID) [PMID 35140242].
GLI3 interacts with HSPG2 (IntAct/BioGRID) [PMID 35140242]; KDM2B (IntAct/BioGRID) [PMID 35140242]; KIF7 (IntAct/BioGRID) [PMID 19549984, 35140242]; KLHL7 (IntAct/BioGRID) [PMID 27173435]; LGALS3BP (IntAct/BioGRID) [PMID 35140242]; LONP1 (IntAct/BioGRID) [PMID 35140242]; LRP1 (BioGRID) [PMID 33961781]; MAGED1 (IntAct/BioGRID) [PMID 35140242]; MED12 (BioGRID) [PMID 17000779]; MKRN2 (BioGRID) [PMID 32460013]; MYC (BioGRID) [PMID 34610962]; NUP107 (IntAct/BioGRID) [PMID 35140242]; OTUD4 (IntAct/BioGRID) [PMID 35140242]; PFDN4 (IntAct/BioGRID) [PMID 35140242]; PHIP (BioGRID) [PMID 31753913]; PPP1CA (BioGRID) [PMID 29669786]; PRKCA (BioGRID) [PMID 16371461]; PRRC2B (IntAct/BioGRID) [PMID 35140242]; RBBP5 (BioGRID) [PMID 37689310]; RCCD1 (IntAct/BioGRID) [PMID 28514442]; RHOU (BioGRID) [PMID 26598620]; RIGI (BioGRID) [PMID 32513696]; RNF4 (BioGRID) [PMID 29180619]; RNF43 (BioGRID) [PMID 34702444]; RPS11 (IntAct/BioGRID) [PMID 35140242].
GLI3 interacts with SH2D3C (BioGRID) [PMID 31980649]; SKI (BioGRID/HPRD) [PMID 12435627]; SKIL (IntAct) [PMID 24819706]; SMAD1 (IntAct/BioGRID/HPRD) [PMID 9843199, 25241761]; SMAD2 (HPRD) [PMID 9843199]; SMAD3 (HPRD) [PMID 9843199]; SMAD4 (HPRD) [PMID 9843199]; SOX2 (IntAct/BioGRID) [PMID 23667531]; SP100 (BioGRID) [PMID 31753913]; SPOP (IntAct/BioGRID) [PMID 26475525, 27220849, 28805822, 29996942, 31911863, 34021128 and 2 more]; STK36 (IntAct/BioGRID/HPRD) [PMID 10806483, 25241761]; SUFU (IntAct/BioGRID/HPRD) [PMID 10564661, 19371734, 24311597, 29515120, 35140242]; SYNE3 (BioGRID) [PMID 34079125]; TAF1 (BioGRID) [PMID 31753913]; TAF9 (BioGRID) [PMID 26282181]; THSD4 (IntAct/BioGRID) [PMID 28514442]; TNRC6A (IntAct/BioGRID) [PMID 35140242]; TNRC6B (IntAct/BioGRID) [PMID 35140242]; TOMM20 (IntAct/BioGRID) [PMID 29568061]; TWIST1 (HPRD) [PMID 12142027]; USP7 (BioGRID) [PMID 26120032]; VIRMA (BioGRID) [PMID 29507755]; WDR11 (IntAct) [PMID 29263200]; YTHDF1 (IntAct/BioGRID) [PMID 35140242]; YTHDF2 (IntAct/BioGRID) [PMID 35140242].
GLI3 interacts with YWHAE (IntAct) [PMID 19996099]; ZIC1 (BioGRID/HPRD) [PMID 11238441]; ZIC2 (BioGRID/HPRD) [PMID 11238441]; ZIC3 (BioGRID/HPRD) [PMID 11238441, 17764085].
GLI3 is in a complex with DZIP1 (CORUM) [PMID 23955340]; SUFU (IntAct) [PMID 14681455].